Factor: ISL1 (ISL LIM homeobox 1) (part 1 of 2)
Species: Homo sapiens
Database: GTRD 20.06
Method: at least one ChIP-seq meta-cluster of the factor in the promoter, -1000 to +100 bp from the transcription start site

Bound genes (2999):
NRXN1, ENSG00000213904, AP002383.2, ZDHHC24, ENSG00000239445, AL645608.2, POLDIP3, ENSG00000264920, ITGB5, EXOSC2, GALK2, SORCS1, CRYZ, NR1D2, NAA35, QDPR, MIR8053, EBLN3P, SPRED2, SMYD3, RNU6ATAC, LAMTOR5-AS1, PCDH12, CLCN3, GLOD4,
CCDC87, AP001267.4, FRG1HP, CCND1, AC020656.2, SYNE2, RBFOX2, CLDN16, SLC43A2, RN7SL58P, CBX3, ZNF337-AS1, ENSG00000253852, FKTN-AS1, EPM2AIP1, ATG10, NEMF, ENSG00000236124, GSTA4, CFLAR-AS1, MANSC1, SLC6A15, SCAPER, FFAR2, AC093639.1,
AC009320.1, SNHG1, PNN-AS1, ENSG00000259467, RBM6, RAF1, AP1G1, ENSG00000261886, ABLIM2, TRAJ20, RNU6-554P, AC022884.1, BHLHE40, MRTFA, BMP7, ENSG00000226853, RN7SKP196, MIR4263, GTF2IRD1, DNAJC18, ENSG00000004866, TMEM69, H3C9P, PRKAR2A-AS1, LMBR1,
CDC14B, RTKN2, NELL2, ENSG00000279212, LINC02593, RPLP0P2, NOG, ENSG00000255236, BTNL12P, PKIA-AS1, LINC00619, WDR64, PIGG, TRAJ3, ENSG00000258101, DOCK5, RABGEF1, MEMO1, CCDC191, KIF20A, RNU6-1037P, GABRG3, TLE1, MIR505, G2E3,
ZNF292, GNE, TM2D1, NDFIP2, FRRS1, AC097639.1, LOC105376588, CCDC39-AS1, CYP51A1-AS1, SNORA73B, NCAM2, LINC02944, CLPB, ERMN, RANBP2, HEXIM1, TMED2, LOC105373643, AC010201.1, ENSG00000260657, PTPN4, GATAD1, ENSG00000225173, CCT6B, AC092354.1,
RPS18, ZBTB49, COPS5, ENSG00000253912, USP47, CYSLTR2, LRRC17, ATP5MC3, CLP1, ZC3H12C, HDX, AC034102.3, SUPT7L, TMTC1, CDH17, IL6ST, CNBD1, ZNF384, LINC02898, AC092941.1, ARHGDIG, CRCP, LOC100419928, SH3TC2-DT, H4C8,
ERVK3-1, TTI2, ENSG00000151327, FOXN3, RAPGEF4, P3R3URF, H2AZ2-DT, KRT36, GALNT11, UBE4A, PRXL2B, LINC02240, NME1, ENSG00000261410, RADIL, SH3BGRL2, AC007497.1, MIS12, PRKAR1A, H2BC18, USP31, ENSG00000275688, NDFIP2-AS1, SCML4, LOC124902076,
ENSG00000262728, RNF11, LOC101927344, RNA5SP528, ENSG00000244167, MAP1LC3B, RN7SKP276, CAPS2, AC135279.4, FBXO47, TFAP2B, ANO3, FOXO3, KRT8, EVI5L, ANXA2, ENSG00000250666, AL031386.1, RPL31P13, KMT2C, AP1M1, FAM20A, NDUFV1-DT, ZNF566-AS1, TOX3,
MAGIX, PAG1, KXD1, HACE1, PIGL, ENSG00000214145, DNAH14, MTARC1, CFDP1, PSME3, MIR193A, CARS2, DPH6, MTX1, SULT6B1, UMPS, PRPSAP2, COPS7B, CLIP1, MAP3K21, ENSG00000279649, ZSCAN26, FAM216A, AJUBA, MIR4650-1,
MAP4K5, RPL23AP94, GTF2I, TMEM165, H2AC21, COX16, PLEKHM1, ENSG00000253695, DDX50, TRAJ21, UTP3, FBXO10, DNASE2B, MYT1L, ATP8A1, MT-TK, ZFP69B, SUCNR1, SCN1A, ENSG00000259669, CPT2, KIAA1549, ENSG00000243300, BCAS3, TRAF4,
POLR2J2, ENSG00000272269, AC024614.2, TXNDC12, MPC1, WBP11, GSTO2, ANKRD44, ZNRF3, C10orf90, COL11A1, NDUFS4, ENSG00000276067, KLHL20, NRSN1, SLC1A3, AC016556.1, MT-TC, LINC01322, VRK2, SRPRB, SPINK5, RNF32-DT, ZNHIT1, CNOT8,
EHMT2, DYRK1A, PPP1R12B, SUMF2, FDPS, AL355075.3, DANCR, ZNF724, C1QL4, ENSG00000227038, RAD18, PMS2P4, FRYL, ENSG00000274798, C1D, FMNL1, RNU6-8, AC231533.1, ENSG00000254699, DMXL2, ADAMTS3, LINC01762, ZNF547, ENSG00000214301, FAM13A,
CELF3, RNA5SP20, CLDN7, LITAF, CRABP1, AP3B1, MELK, CYP2C8, LRRC8B, FEN1, MRPS31, RAD51C, LOC100506474, PIGU, LMO7-AS1, FTO, ENSG00000267452, ENSG00000223725, PM20D1, LOC105373888, DERL2, STPG1, GBP3, PARD3B, ENSG00000230482,
NBEA, SIPA1L1-AS1, ATP6V0E2, HNRNPL, SNHG25, PLAAT5, LDB2, ENSG00000280453, ENSG00000145075, ADAMTS7P4, KCND1, TRAPPC3L, CFTR, IFT57, ENSG00000245750, RBM20, DRGX, MT-TG, ABRAXAS1, SRGAP1, TMEM94, POLR1G, TIMM9, ENSG00000230030, SLC35G1,
RNU4-55P, PABPC1L, DSG1-AS1, PROCA1, H2BC5, AC008705.2, LYRM9, PET117, PAPSS1, PTP4A2, MAGOHB, ORMDL1, EBF1, CPS1, KRT7, AL138749.1, LOC100421257, BOD1L1, PRIM2, RBM48, L3HYPDH, AC008115.1, TGFB3, PART1, AC010745.4,
TOP6BL, CCDC192, RN7SL692P, MRM3, ACAA2, FNIP2, MAST4, ZBTB40, TCF4, SNORD49A, LOC105371762, PAQR8, ELMOD2, PWWP2A, PCDH9, INPP4B, TXNDC16, SDHAP2, ENSG00000141979, YARS2, AP003900.1, AP000753.1, DCX, AC098850.2, ENSG00000217078,
ENSG00000213409, VPS52, NIPBL, MAB21L1, TRAJ28, RPL17-C18orf32, LINC02253, ENSG00000233255, TMEFF2, RNU11, GNG10, AL392083.1, ENSG00000213232, RNU6-1, IRF6, ENSG00000272617, RAB2A, PHLDB1, NFKBIZ, C1orf105, DAB1, LOC124904154, SMAD1, LINC00934, RGS5,
ICA1L, ENSG00000228340, ENSG00000271784, RPL37A-DT, TOB2, MT-TR, NKAP, FCF1P3, CDKN1B, LUCAT1, ENSG00000250546, NPHP3, MDS2, FAM13C, ENSG00000226412, AC009403.2, PPP1R1C, H2AC17, KATNIP, MIR7702, PRKRA, DNAJC27-AS1, C1orf185, ENSG00000196096, LRIG3,
DIABLO, RFC4, WNT5B, SLC9B1, LOC107984367, SNORA63, LZTFL1, ENSG00000236770, SPC24, IL1R1, LINC03033, ENSG00000257847, LRRN3, GRWD1, ENSG00000223745, TLE6, AC021237.1, STX18-AS1, DKK2, ID2, AC022467.1, INO80, EIF3H, MROCKI, RERE,
DNM3, LINC00327, LINC01562, TTC14-DT, HCG20, ENSG00000254336, KNL1, MAMDC2, CAND1, OR10J2P, CLPTM1, ATAD2B, AC018521.4, EEF1B2, ERC1, EML1, ENSG00000250600, ENSG00000248275, CCDC149, LOC100419812, FTCDNL1, SEC24D, ZNF235, FGF19, CRYM,
LOC105379340, TRIO, CCT6P3, DPYD-AS1, RPL12, MT-ND4, SNRPA1, RALGAPA2, ENSG00000218175, ANKRD10, MFSD11, CNTNAP2, SNORA50C, ENSG00000281608, LOC101927259, CPEB3, ENAH, NAALADL2, AC244035.2, USP30, SMAGP, DDX17, MIR3657, FAM3C, AC087235.2,
NTNG2, IDH1, ENSG00000232874, FBXO22, NALF1, SVOPL, ANKRD19P, DUSP6, DLGAP1-AS6, AC090630.1, ACVR1C, SYNPO2, IL6ST-DT, SPACA6, C7orf33, DNPEP, RPL23AP77, FAXDC2, IL20RA, USP1, AC005597.1, AC063962.1, ENSG00000261242, AC003991.1, AC010761.2,
ARHGEF28, LPIN1, PDE4D, ADD1, ZNF217, ZNF8-DT, AL162311.3, ENSG00000233058, HNRNPA1, ENSG00000236333, MIR548I4, ENSG00000231346, LMO3, RNU6-1208P, AC107294.1, CADPS, ESRRG, PKD1L2, AC135048.3, SLC35G2, ENSG00000277496, ENSG00000277502, BRD2, ENSG00000256837, GSTO1,
ITFG1, AC105390.1, GUF1, RPL27, AP5S1, ADRA1A, DSG3, ENSG00000269968, AL590302.1, PRR11, WHSC1L2P, MLH1, SRD5A3-AS1, ATIC, C1RL, FCF1P10, MICAL2, LINC01607, MIR4289, RBM47, MRPL38, AL355306.2, IARS1, TMEM38B, CHN2,
MYPN, AC021483.2, NME1-NME2, ATP2B4, H2AC13, HSPBAP1, AL133387.1, FABP2, GNB1, ZNF428, ZNF582, HPSE, MCCC2, FAR2, ENSG00000258754, ENSG00000278918, RNU6-341P, CDK12, ATP10B, LOC105374971, LINC03122, MT-ND4L, LINC02751, CCL20, COX18,
LOC124900492, MRPL57, DYNC1I2, PDCD5, WWP1, RPL22, BORCS5, ATP6V1G2, RIPPLY2, ENSG00000259059, NBPF1, RAD51AP1, BDNF-AS, NEAT1, METTL8, LIX1, ZNF736, CEP57L1, ENSG00000249112, GUCY1B2, LOC105375341, MYBL1, SPTBN4, LNCATV, TNFRSF19,
ZNF91, ZNF530, AL161937.1, IGF2BP3, CYRIB, FYN, AL137246.2, ENSG00000179362, USP36, CLNK, LINC01275, VPS26A, RASSF6, SNORA81, BX284668.6, ZNF644, MDM2, LINC01654, GNG2, PSMC2, CHST10, FMN1, BEND6, SPACA6-AS1, MCF2L2,
MTNAP1P1, ENSG00000224093, CELF1, COPS4, RWDD1, CHD2, ENSG00000253981, MFSD6, TFAM, LINC02790, AL355095.1, ENSG00000259685, SEPTIN7P2, LINC01074, TMEM220-AS1, POLR2G, NANP, RPL7L1P8, RNA5SP255, ENSG00000267312, EHBP1, RAD1, AKAP3, LINC00665, TBX3,
DIPK2A, ZFAND6, SHROOM3, POLE4, TMEM109-DT, CDC34, ZNF30, MARCHF3, FBXL13, ELP3, USP33, ZNF148, PRPH, MAP2, BICDL1, ALB, RRAS2, PDCD2, ENSG00000280092, SSBP3P5, PLEKHM1P1, BECN1, LINC01305, ENSG00000259269, CSNK1G3,
SLC11A2, PCID2, ZNF219, ENSG00000256643, AC005225.2, GSTP1, ZFAS1, AC120498.9, ZNFX1, DCDC2, EDIL3, VWA5B1, CAST, LAMA3, SLX4IP, MYO9A, MYO9B, FRK, LCA5L, ACADL, NRG1, ISY1-RAB43, WDR89, RNF138P2, USP41P,
LMBRD2, ACACB, HECW2-AS1, RTRAF, NUDCD3, GABARAP, ENSG00000249262, AC027801.3, ZBTB35, SUGCT-AS1, WASHC4, RPS5, PSMG3, RSRP1, LOC124900198, ENSG00000254789, TRBV6-6, PTH2R, PIWIL2, NRP2, GLIPR2, C3orf86P, ADD3, GPBP1L1, MIR346,
AC103724.3, INPP5K, AP001486.2, HYDIN, RN7SL30P, FILIP1L, LOC101928565, ENSG00000259799, ENSG00000282501, AJ009632.1, AC008676.1, PHOX2A, WDR35, POLE2, SLC39A10, ZNF583, AC068831.6, LNX2, AC005837.4, ZBTB18, AL355076.2, ENSG00000267280, BUD13, TTC8, ENSG00000250753,
CENPS, BACH2, LRRC37A5P, LINC02217, BCO2, ENSG00000251011, ROCK2, ALDH18A1, ERCC1, HEPH, SLC16A6, MTCO2P27, ZNF398, ENSG00000259591, LMNTD1, RLIG1, MRPL11, CHCHD1, H2BC7, LOC102723324, LINC02889, ERBB3, LINC02534, LETM2, TCHP,
NOSIP, PGM5P4-AS1, ENSG00000282827, CDC42BPA, ANKRD13D, ENSG00000270084, LINC01392, SLTM, MIR7845, PEAK1, ENSG00000232788, ANKDD1B, SIPA1L1, ENSG00000228481, KIDINS220, SECISBP2, GINS1, DEPDC4, AC079610.1, PTPRR, DAAM1, LOC124904890, REP15, TRAJ14, SPATA18,
VMP1, USP3, SENP5, KCTD2, ZNF581, AC078880.4, AC061975.1, LSM14A, NDUFS1, COASY, HLTF, PDZD2, GRB14, SLC2A13, LPCAT2, ELAVL4, RN7SL531P, NUP107, ENSG00000277035, SRF, ENSG00000273712, ENSG00000171570, ELP4, ABLIM1, MEG3,
LARP4, AL137804.1, PFDN4, SKP2, EDIL3-DT, SELENOOLP, FEM1B, MTRR, SH3D19, ENSG00000277119, ENSG00000256148, ENSG00000227706, HMG20A, ENSG00000132204, LINC01559, OS9, CDC42EP3, APIP, MINDY2, SLC18A1, MMRN1, NAMPTP1, SLC9A7P1, KCTD3, OTUD4,
AC009464.1, MRPS33, AC092958.2, LOC101928782, ATP6V1H, MT-RNR2, TRHDE, PIGX, PPP1R12A-AS1, RBP3, SLC25A25, CTSL, PFDN6, WWTR1, MIR3688-1, FAM240B, EPCIP-AS1, CNPY1, ENSG00000251675, PIBF1, KCNK2, MRPL27, SH2D4B, RIC8B, MAB21L2,
CD163L1, LRRC8C-DT, ITGAV, TTC28-AS1, EPOR, AP001269.4, RN7SKP234, ENSG00000178457, CENPS-CORT, ENSG00000237609, ENSG00000268804, KRT5, RXRA, PSMA3, ZNF767P, ATP5F1B, TTC12, PPAN, ENSG00000228065, UBTD2, AP001596.1, AC026688.2, PITPNA, ATP10D, PRKAA1,
ENSG00000249084, METTL15, NCOR2, LINC02348, EGLN2, GPER1, AC013394.1, ZFYVE1, RPL19P11, H2BC26, ENSG00000254929, RPPH1, S100A11, ENSG00000230630, AL360014.1, HDAC9, LINC01852, RNY4P18, PCBP2, MTHFD2, GARNL3, XPOTP1, ATF6, MIDEAS, MT-TH,
ENSG00000280530, ENSG00000254771, RNA5S12, SNORA4, TFB1M, ANGPT1, RNU6-75P, KLHL25P1, RNU6-845P, PRKRIP1, LOC124900306, GALNT8, CD2, MIR1245B, RWDD2A, GABRB3, KAZN, COPS7A, ENSG00000177337, LOC124900535, PIGA, SLCO3A1, NELL1, RPL21, EFHC1,
ENSG00000263917, AC090802.1, ENSG00000283623, ENSG00000279427, NXPE1, ENSG00000199218, AC084262.1, MAPKAPK5, BBX, PPFIA2, ENSG00000277752, ANKRD27, ENSG00000225741, MGP, BPTF, DENND2D, SEMA5B, TYSND1, HISLA, MIR1915HG, BCL7B, ENSG00000224157, RBMS3-AS2, ALKAL1, C5orf52,
ENSG00000279593, CARMIL2, ENSG00000276302, UBE2J1, CACNA1D, SLC25A37, SNORD84, LOC124901355, EEF1A1, EMX2OS, SART3, BAZ2B, ACBD3, CCS, BIN1, AC005828.4, FAM110B, SPRR2D, ENSG00000259498, H1-5, C11orf68, LOC124902479, CPNE4, CFAP20, NDUFV1,
FBXW7, LIN7C, CERS3, ISCA1, EPS8, RPL4, TANK, SNHG32, NR2F2-AS1, SNX6, NCOA6, MT-ATP6, LINC01192, ENSG00000249245, WDR45, KLC1, DUX4, ENSG00000227487, WDR70, ZNF460-AS1, ZNF501, ENSG00000279702, UBC, LRCH1, MTCO1P51,
MIR4490, CREB5, VPS41, NOP53, ENSG00000227240, CAAP1, ENSG00000255790, USP17L18, PLCB4, LRRC37B, ADAMTS10, CEP120, TNRC6C, ARRDC3-AS1, SOX2-OT, ANK3, RPL7P30, ENSG00000251304, DGKG, SKA3, WDR7, ENSG00000259238, ACTA2-AS1, GPRC5A, AL008721.2,
RP1L1, GCNT1, ELF1, PBX3, PPATP1, FAM86C2P, GPAM, RNU7-127P, POLR2J2-UPK3BL1, ZER1, PLAT, ENSG00000259641, ZNHIT3, CNKSR2, GREB1L, WDR48, KLHL13, ZNF606, ECH1, MYH9-DT, ENSG00000256725, LINC02205, PCLO, LYN, MIR4759,
SRSF5, ENSG00000257718, PYGL, ENSG00000250049, LOC101927687, AMACR, LRP10, ENSG00000223815, ACTN3, MKRN1, CLCN5, MT-ND3, ALG3, ENSG00000265883, AC092941.2, LNC-LBCS, SP7, CEP83, SATB1, SUFU, PAK2, MTG1, RN7SL346P, OTOR, SNHG17,
SNORA70C, FERRY3, TTC13, FLOT2, GATM, FYTTD1, FADS2, CLMN, DUSP16, PEX5L-AS2, MTND4P3, TSTD2, LY6S-AS1, RHPN1, CLASP1, PLSCR4, PSME2P3, RBBP5, IDH2, LINC01495, ZNF608, MGME1, CHKB-DT, CDKAL1, SPHK2,
AOPEP, NFYC, SLC10A4, H2BC14, SNORD24, ENSG00000250472, KLF7, METTL25, PRRT1B, LRRC7, CFAP107, ATP13A3, ENPP2, SLIT3, ENSG00000231802, ENSG00000270405, GATB, HIGD1C, PLEKHG6, RAB5B, ZNF285, SLC7A11-AS1, ARHGAP22, PPP1R3C, UAP1L1,
FBXO5, USP48, PCDHAC2, GPN3, RPL5P7, ACVR1, EIF3E, TGIF1, C2orf15, RPL6, PTGES, CYB561, WASHC2A, ENSG00000255139, WDR11-DT, WDR46, RNU6-107P, MTND2P26, POMK, RPS3AP38, CLDN1, LMO7, AC010280.1, ENSG00000230185, H2BC15,
MPHOSPH6, ARVCF, ENSG00000283123, CNTNAP4, CCDC141, ZNF395, PNLIPRP1, VWA3B, SNORD58B, DDR2, ZNF860, AC051619.4, ITGAE, TFDP2, ANXA3, AC004803.1, ANKRD55-AS1, LONP2, BLOC1S5, LOC105370532, YJU2B, AC135050.4, AC091946.2, ENSG00000255371, TTC28,
COPE, RN7SL329P, EIF2A, THADA, STRADA, DNAJC19, GRAMD4, NGDN, ERAP1, ZEB2, ZNF702P, RNY1P5, KLHL8, DDB1, PLOD3, PLAC8, PHKB, LOXL3, LINC02532, HOXA-AS3, GLI1, BRINP3, RPL17, JPT1, AC087565.2,
GULP1, AP000821.1, RACGAP1, ZNF337, CLRN3, CT66, LIMCH1, ZNF786, UNC13C, MED22, APBB3, FBF1, TGFBR2, MT-TD, LINC00486, C8orf44, ENSG00000279656, ENSG00000229766, BRD4, METTL21A, SEPTIN7P1, DDC-AS1, ENSG00000240520, FNDC3B, FRMD3,
SCFD1, TNPO1, ENSG00000263125, AC009127.1, CEP112, SKIC3, RD3, DDC, TBL1XR1, NIP7, VWC2L-IT1, SLC20A2, NAA25, OR8B8, NEK2-DT, CDC37L1, H2AZ2, CHGB, THRAP3, KLF5, MAP2K5, BTNL8, PRPF4, LNCARSR, RNU6-92P,
RN7SL193P, ZNF818P, TTC39A, VEZF1, LOC105370185, ENSG00000257953, DHTKD1, SYCP2, SEMA6D-AS2, IKZF2, TRBV6-7, CTNNBL1, RNY3P2, TTC14, REEP1, PPIA, AL513324.1, IBTK, LINC01982, AC114928.1, MIR4729, TDG, ATP6V1E2, LBR, KAT14,
DRD2, RNU5E-4P, ENSG00000227036, ENSG00000254067, NFS1, PPM1F, DBX1, PALLD, H2AC4, ENSG00000226840, RBM33-DT, COLQ, UQCC6, TSFM, KAT5, DIO2, NDUFB2-AS1, CDK17, OSBPL9, PRMT1, RNA5SP178, PDZD7, DENND4C, ENSG00000267751, ENSG00000215448,
LOC124904972, AC009509.4, TRAJ26, B3GALT9, SEMA3A, AQP10, LOC124902964, BAZ1A, CYYR1-AS1, ENSG00000164053, ENSG00000258017, ENSG00000249352, PXMP2, PLXNC1, FUZ, DNAJC27, SRGAP2, PTPN12, WASL-DT, SOX5, TEX14, ENSG00000245958, MTCO1P28, CABLES1, AP3S2,
DLAT, RNU6-762P, AAAS, PLA2G6, FRMD5, LAMP5-AS1, RAB33B, FAM24B, THAP9, RNU6-920P, MTCO1P27, RNU6-627P, CRYGS, IGHMBP2, LINC03064, KLHDC1, STX3, ENSG00000225511, AC010163.1, FGF20, MAPRE2, ENSG00000272195, AMDHD1, GBA1, BCLAF3,
SEMA3C, AC092338.1, ADAMTS7P3, PSMG1, ENSG00000267426, RACK1, RNU5E-1, PKIA, NUBPL, TTLL4, LCIIAR, ENSG00000253879, H2BC13, LOC105375166, ENSG00000185041, RPL32P3, FAM81B, ENSG00000235944, TOMM20, SNORD118, RHOQ, HASPIN, ABCC5, MIR4670, AC004870.4,
ENSG00000245694, LINC01471, AC126696.1, ENSG00000227227, SNORD95, LINC00471, EGLN3, RSBN1, RIOX2, ENSG00000251171, PAXBP1, IL19, ANLN, SRSF7, RNU6-335P, DNAH9, MPND, TMEM220, MBNL3, ANKRD36, SLC36A1, NAPGP1, UGT1A6, C3orf52, KPNA5,
GSK3B-DT, SRP54, ID2-AS1, PDZRN3, SLC25A20, RPF1, FAM47E, ENSG00000271526, COCH, LRRC4C, LINC02412, NRP1, ACTN4, PSD3, COQ2, NUDT9, ENSG00000187534, HECTD1, CENPA, ZNF107, LUC7L3, SNX5, AC022509.4, MED20, ENSG00000279022
